Organism: Homo sapiens
Source: ChEA3 tissue library, endocrine glands
Content: genes co-expressed with the factor in samples of this tissue

Co-expressed genes (300):
GPR107, MARF1, DCAF8, ZNF84, NBR1, SNX33, NT5C2, PUM2, TOP2B, PJA2, CELSR2, RECQL5, PTPN21, SP1, ZNF507, ARHGEF17, NPHP4, ABCA2, C2CD5, FAN1, RBL2, PAFAH1B1, DDX42, EIF4B, CCNI,
HEG1, POGZ, PTP4A2, KDM3B, BICRAL, RYK, TGOLN2, MBTPS1, DDX17, ZFYVE9, TNRC18, ZFP62, TRAK1, RNF38, PAN2, CTNND1, JADE1, SPEN, FYCO1, FMNL3, CABIN1, SNX1, AFF1, FCHO2, RABGAP1,
PIP4K2B, PLXNB1, ATP8B1, MTR, SLC35E2B, HIRA, TXNDC11, GANAB, PDIK1L, PKP4, MAPK14, IGIP, CMTM4, PIK3R4, APMAP, PTPRJ, KIF13A, ADD1, LRIG3, ATRN, TOMM20, ANKS6, SPTAN1, MAP3K2, ITPR3,
RUSF1, UBTF, RORC, TLE3, GLIS3, ZBTB4, ZNF214, NR2C2, ITPRID2, RAPGEF2, GTF2I, GOLGB1, SLIT3, PLCG1, RALGAPB, RNF146, KLHL22, USP20, SPIN1, XPC, CYTH1, DOCK1, TPCN1, ASAP2, SH3BGRL2,
IRF2BP2, ERLIN2, MTMR3, KDM4C, PLXNB2, CTBP2, VEGFA, UBP1, DIDO1, RIPK1, ATXN1, MATR3, NTRK2, HSD17B4, EIF4G3, RRBP1, TSHZ3, TMTC2, PIK3CB, TSHR, PATZ1, LRP11, RALGAPA2, F11R, CCDC187,
TCF20, AFDN, RFTN1, TARBP1, CAPN7, EDEM1, FHIP1B, ZMIZ1, DENND11, EP400, IFT140, CTDSP2, ALDH18A1, SRRM2, RAPGEF3, FNBP1L, DDX31, PLPP3, KLF13, FHDC1, NFXL1, RPS6KA2, RELCH, MYO5C, GTF3C1,
AKAP1, ZSCAN18, GRHL2, SORT1, CTC-493P15.2, NUMA1, AKT2, NID2, ZXDC, TASOR, PDIA3, VEGFC, GORASP1, TM9SF2, MAP3K1, JADE2, ACVR1, CLUHP3, SLC5A3, RANBP2, PTPRM, PTPRF, OLFML2A, PRDM2, CDK13,
HECTD4, DUSP22, GLG1, ZNF592, PAX8, USO1, TG, KIAA1217, DOCK3, FUCA1, ATP9A, CHD6, POLDIP3, COL4A5, SLC38A10, CRY2, EFR3A, CREBBP, ADAR, ATXN7L3B, ERBB2, CTNNA1, TAPBPL, FSCN2, MYLIP,
WASH5P, PTPN13, PHF2, ZNF300P1, PCM1, KIAA1671, PAK1, LRIG1, CDC42BPB, CLIP4, ZNF41, STIM1, PODXL, EXOC7, XBP1, ZNF767P, ZNF217, ADD3, ANXA9, NEK11, SATB1, SETBP1, TBC1D5, CUX1, MAGI1,
BMP7, RNF13, IFT172, ARMCX2, TENT2, PDCD6IP, SPECC1L, TRANK1, NEBL, SALL1, SACM1L, HP1BP3, USP34, SF1, ZC3H7B, SCARB2, SETX, SLC20A2, ZDHHC2, REV1, PPFIBP2, PPP2R5A, EXOC4, PRDM11, TASOR2,
CREB3L2, COPA, ZNF770, MON2, VPS39, SETD3, TSTD2, GPRASP1, APP, NR3C2, SEMA4D, HHAT, FAM168A, PCYOX1, BCL2, SETD1B, UACA, SETD5, BCR, DCAF1, ARHGEF2, SUN1, TMEM248, PPP1R21, LRRC1,
BHLHE41, PIK3C2B, PRPF6, ERCC5, LTBP2, ARID1B, RAF1, SIN3A, AP2B1, ASAH1, PCDH1, CDR2, ITSN2, NFRKB, SPG11, ARHGEF5, RAI1, UTRN, BLTP1, SCAF11, CDH1, HECTD1, SBF1, CALCOCO1, SMAD3

Transcription factor: ZNF740 (zinc finger protein 740)
